memory T cell extravasation
Bos taurus, Gene Ontology annotations

The migration of a memory T cell from the blood vessels into the surrounding tissue. A memory T cell is a distinctly differentiated long-lived T cell that has the phenotype CD45RO-positive and CD127-positive.

Identifier: GO:0035683
Synonyms: memory T-cell extravasation
Parent terms: is a T cell extravasation
Aspect: biological process
Evidence codes: IEA electronic annotation

Genes annotated directly (2):
- F11R (F11 receptor): involved in, IEA
- ITGAL (integrin subunit alpha L): involved in, IEA
